Passer domesticus: curated Gene Ontology annotations
Source: UniProt-GOA
Evidence codes: ISS sequence or structural similarity

cytoskeleton (cellular component, GO:0005856)
- Q2Z1J7 (Beta-actin): located in, ISS

dense body (cellular component, GO:0097433)
- Q2Z1J7: located in, ISS

focal adhesion (cellular component, GO:0005925)
- Q2Z1J7: located in, ISS

plasma membrane (cellular component, GO:0005886)
- Q2Z1J7: located in, ISS
